Organism: Gallus gallus
Source: Gene Ontology annotations
Aspect: biological process
Further genes annotated only to more specific terms: 3147
Evidence codes: IEA electronic annotation

Genes annotated directly: involved in, IEA (52):
- A0A8V0XSJ3
- A0A8V0YZ36
- ADGRV1 (adhesion G protein-coupled receptor V1)
- CACNA1D (calcium voltage-gated channel subunit alpha1 D)
- CACNA1F (calcium voltage-gated channel subunit alpha1 F)
- CNR1 (cannabinoid receptor 1)
- CNR2 (cannabinoid receptor 2)
- COX16 (COX16, cytochrome c oxidase assembly homolog)
- CPE (carboxypeptidase E)
- CRB1
- CRB2
- DLL1 (delta like canonical Notch ligand 1)
- DLL4 (delta like canonical Notch ligand 4)
- EFNA2 (ephrin A2)
- EFNA5 (ephrin A5)
- FRAS1 (Fraser extracellular matrix complex subunit 1)
- FREM1 (FRAS1 related extracellular matrix 1)
- FREM2 (FRAS1 related extracellular matrix protein 2)
- FSHB (follicle stimulating hormone beta subunit)
- GHSR (growth hormone secretagogue receptor)
- GJA1 (gap junction protein alpha 1)
- GJA10 (gap junction protein, alpha 10, 62kDa)
- GJA3 (gap junction protein alpha 3)
- GJA4 (gap junction protein alpha 4)
- GJA5 (gap junction protein alpha 5)
- GJA8 (gap junction protein alpha 8)
- GJA9 (gap junction protein alpha 9)
- GJB1 (gap junction protein beta 1)
- GJB2 (gap junction protein beta 2)
- GJB5 (gap junction protein beta 5)
- GJB6 (gap junction protein beta 6)
- GJC2 (gap junction protein gamma 2)
- GJC3 (gap junction protein gamma 3)
- GJD2 (gap junction protein delta 2)
- GJD4 (gap junction protein delta 4)
- GPER1 (G protein-coupled estrogen receptor 1)
- GRM4 (glutamate receptor, metabotropic 4)
- GRM7 (glutamate metabotropic receptor 7)
- GRM8 (glutamate metabotropic receptor 8)
- ITGB4 (integrin subunit beta 4)
- JAG1 (jagged canonical Notch ligand 1)
- JAG2 (jagged canonical Notch ligand 2)
- LOC107049146 (gap junction gamma-1 protein-like)
- LOC428702 (gap junction alpha-3 protein-like)
- MLNR (motilin receptor)
- NOS1 (nitric oxide synthase 1)
- NTRK3 (neurotrophic receptor tyrosine kinase 3)
- PDGFB (platelet derived growth factor subunit B)
- RAB11FIP1 (RAB11 family interacting protein 1)
- RAB11FIP2 (RAB11 family interacting protein 2)
- SLC8A1 (solute carrier family 8 member A1)
- SLC8A2 (solute carrier family 8 member A2)

GO term: cell communication
Any process that mediates interactions between a cell and its surroundings. Encompasses interactions such as signaling or attachment between one cell and another cell, between a cell and an extracellular matrix, or between a cell and any other aspect of its environment.
Identifier: GO:0007154
Parent terms: is a cellular process
Child terms with annotated genes: signal transduction (3017); cell-cell signaling (296); axon target recognition (1); cell communication by electrical coupling (4); transmission of nerve impulse (19); extracellular matrix-cell signaling (3); cell communication involved in cardiac conduction (19)
